microRNA set: regulation of mesenchymal stem cell differentiation (GO:2000739)
Species: Homo sapiens
Database: miEAA, GO Annotations indirect mature

microRNAs (61):
hsa-let-7b-5p hsa-miR-105-5p hsa-miR-1233-5p hsa-miR-1273h-5p hsa-miR-129-5p hsa-miR-130a-3p hsa-miR-130b-3p hsa-miR-139-3p hsa-miR-140-5p hsa-miR-143-3p hsa-miR-146b-5p hsa-miR-149-3p hsa-miR-181a-5p hsa-miR-1827 hsa-miR-1910-3p hsa-miR-218-5p hsa-miR-2276-3p hsa-miR-26b-5p hsa-miR-298 hsa-miR-29b-3p hsa-miR-30b-3p hsa-miR-3153 hsa-miR-34a-5p hsa-miR-34c-5p hsa-miR-3612
hsa-miR-3689a-3p hsa-miR-3689b-3p hsa-miR-3689c hsa-miR-455-3p hsa-miR-4668-5p hsa-miR-4719 hsa-miR-4728-5p hsa-miR-4772-3p hsa-miR-483-5p hsa-miR-544a hsa-miR-548ae-3p hsa-miR-548ah-3p hsa-miR-548aj-3p hsa-miR-548am-3p hsa-miR-548aq-3p hsa-miR-548j-3p hsa-miR-548x-3p hsa-miR-5582-3p hsa-miR-628-5p hsa-miR-630 hsa-miR-650 hsa-miR-6511a-5p hsa-miR-6733-5p hsa-miR-6739-5p hsa-miR-6746-5p
hsa-miR-6778-5p hsa-miR-6779-5p hsa-miR-6780a-5p hsa-miR-6785-5p hsa-miR-6799-5p hsa-miR-6883-5p hsa-miR-6885-3p hsa-miR-7106-5p hsa-miR-7853-5p hsa-miR-8075 hsa-miR-8485
